Organism: Mus musculus
Source: miEAA, NPInter mature

microRNAs (8):
mmu-miR-124-3p, mmu-miR-1958, mmu-miR-1970, mmu-miR-2139, mmu-miR-599, mmu-miR-666-3p, mmu-miR-673-3p, mmu-miR-693-3p

microRNA set: Jagn1
